# hydroquinone BOSS

Organism: Homo sapiens
Source: Enrichr library DSigDB
Set type: genes related to a drug: targets, kinase assay hits, perturbation signatures and literature links
Resource: http://tanlab.ucdenver.edu/DSigDB/DSigDBv1.0/

Genes (40):
ACKR5 AHR ATP8A2 CASP3 CXCL8 CYCS CYP19A1 CYP2C8 DECR1 EHMT2 FOXC2 GLS GSTO1 HBB HEBP1 HIF1A HPGD HSD17B10 HSD17B6 HTT LDHA MPO MT-CYB NDUFA5 NFE2L2
NFKB1 OPTN PDC PTGER2 RHO ROS1 SLC26A1 SLC7A1 SOD1 TAS2R62P TDP1 THPO TNF TRAPPC9 TYR
